vasculature
Danio rerio, ZFIN single-gene phenotypes, by affected structure or process

Is an interconnected tubular multi-tissue structure that contains fluid that is actively transported around the organism.

Identifier: ZFA:0005249
Parent terms: is a multi-tissue structure; part of cardiovascular system
Child terms with annotated genes: axial vasculature (412); blood vasculature (701); cranial vasculature (214); vascular endothelium (57); pharyngeal vasculature (40); trunk vasculature (587); post-vent vasculature (410); fin vasculature (7); lymph vasculature (69); microcirculatory vessel (17); kidney vasculature (3); vascular sprouts (30); heart vasculature (7); vascular plexus (105); mural cell (10)
Aspect: zebrafish anatomy
Further genes annotated only to more specific terms: 770

Genes whose perturbation gives this phenotype (43):
- grik5 (glutamate ionotropic receptor kainate type subunit 5): (broken) grik5<vmc2/vmc2> ZDB-PUB-190305-2
- rab5c (RAB5C, member RAS oncogene family): (decreased distribution) WT + MO4-rab5c ZDB-PUB-200422-79
- dre-mir-130a-1 (microRNA 130a-1): (decreased amount) y1Tg + MO1-dre-mir-130a-1 ZDB-PUB-171213-15; (increased amount) y1Tg + MO1-dre-mir-130a-1 ZDB-PUB-171213-15
- vegfaa (vascular endothelial growth factor Aa): (decreased amount) vegfaa<bns1/bns1>; ci1Tg ZDB-PUB-160826-7
- prok2 (prokineticin 2): (spatial pattern) y1Tg + MO1-prok2 ZDB-PUB-180317-5; (decreased distribution) y1Tg + MO1-prok2 ZDB-PUB-180317-5
- ubiad1 (UbiA prenyltransferase domain containing 1): (broken) ubiad1<s847/s847>; s843Tg ZDB-PUB-130213-4; (broken) ubiad1<bns31131/bns31131>; s843Tg ZDB-PUB-130213-4
- lnc.veal2: (membrane docking increased frequency) lnc.veal2<gib005/+> ZDB-PUB-210629-39; (cytosol decreased amount) lnc.veal2<gib005/+> ZDB-PUB-210629-39
- hsp90ab1 (heat shock protein 90 alpha family class B member 1): (morphology) y1Tg + MO4-hsp90ab1 ZDB-PUB-121127-12
- cxcr2 (C-X-C motif chemokine receptor 2): (circulating cell has fewer parts of type neutrophil) WT + MO1-cxcr2 ZDB-PUB-130403-1
- kif11 (kinesin family member 11): (branchiness) s843Tg + MO1-kif11 ZDB-PUB-140210-15
- yap1 (Yes1 associated transcriptional regulator): (hemorrhagic) yap1<mw48/mw48> ZDB-PUB-150726-2
- dpm1 (dolichyl-phosphate mannosyltransferase subunit 1, catalytic): (morphology) AB + MO4-dpm1 ZDB-PUB-160106-5; (morphology) AB + MO3-dpm1 ZDB-PUB-160106-5
- gdf6a (growth differentiation factor 6a): (decreased functionality) gdf6a<s327/s327>; s843Tg ZDB-PUB-171230-1; (increased permeability) gdf6a<s327/s327>; s843Tg ZDB-PUB-171230-1
- slc2a10 (solute carrier family 2 member 10): (irregular spatial pattern) AB + MO1-slc2a10 ZDB-PUB-111129-35; (irregular spatial pattern) y1Tg + MO2-slc2a10 ZDB-PUB-111129-35
- drosha (drosha ribonuclease III): (increased permeability) s843Tg + MO1-drosha + MO2-drosha ZDB-PUB-180118-15
- tp53 (tumor protein p53): (neoplastic) tp53<fb105/fb105> ZDB-PUB-180908-8
- egfl7 (EGF like domain multiple 7): (morphology) egfl7<bns302/bns302>; y1Tg ZDB-PUB-190405-15
- dab2 (DAB adaptor protein 2): (posterior region increased amount) ia5Tg/+; zn1Tg/+ + CRISPR1-dab2 ZDB-PUB-160113-5
- eng (endoglin): (decreased distribution) y1Tg + MO1-eng ZDB-PUB-190509-3; (nucleate erythrocyte absent) eng<mu130/mu130>; s843Tg; sd2Tg ZDB-PUB-170523-5
- mep1a.2 (meprin A, alpha (PABA peptide hydrolase), tandem duplicate 2): (degenerate) WT + MO1-mep1a.2 ZDB-PUB-100126-17
- tbx20 (T-box transcription factor 20): (decreased distribution) y1Tg + MO5-tbx20 ZDB-PUB-180317-5; (spatial pattern) y1Tg + MO5-tbx20 ZDB-PUB-180317-5
- hoxd4a (homeobox D4a): (lacks parts or has fewer parts of type intersegmental vessel) AB + MO1-hoxd4a ZDB-PUB-130416-9
- rab4a (RAB4a, member RAS oncogene family): (malformed) y1Tg + MO1-rab4a ZDB-PUB-140513-58
- stn1 (STN1 subunit of CST complex): (broken) y1Tg + MO1-stn1 ZDB-PUB-160721-4; (increased size) y1Tg + MO1-stn1 ZDB-PUB-160721-4
- f3b (coagulation factor III, tissue factor b): (hemorrhagic) AB + MO1-f3b ZDB-PUB-111117-25; (morphology) AB + MO1-f3b ZDB-PUB-111117-25
- f2r (coagulation factor II thrombin receptor): (decreased amount) f2r<zf3742/zf3742>; y1Tg/y1Tg ZDB-PUB-211129-9; (spatial pattern) f2r<zf3742/zf3742>; y1Tg/y1Tg ZDB-PUB-211129-9
- ftr82 (finTRIM family, member 82): (decreased amount) WT + MO2-ftr82 ZDB-PUB-170119-3
- pdx1 (pancreatic and duodenal homeobox 1): (morphology) y1Tg + MO1-pdx1 ZDB-PUB-190511-4
- gnai2a (G protein subunit alpha i2a): (spatial pattern) y1Tg/y1Tg + MO1-gnai2a ZDB-PUB-211129-9
- trim33l (tripartite motif containing 33, like): (hemoglobin decreased amount) zf544Tg + MO1-trim33l ZDB-PUB-200930-1
- ldlra (low density lipoprotein receptor a): (lipid increased amount) ldlra<sd52/sd52> ZDB-PUB-171204-26; (lipid increased amount) WT + MO3-ldlra ZDB-PUB-180917-2
- mmp13b (matrix metallopeptidase 13b): (spatial pattern) mmp13b<zf3746/zf3746>; y1Tg/y1Tg ZDB-PUB-211129-9; (spatial pattern) mmp13b<zf3746/zf3746>; um13Tg/um13Tg; y7Tg/y7Tg ZDB-PUB-211129-9
- tmprss4a (transmembrane serine protease 4a): (degenerate) WT + MO1-tmprss4a ZDB-PUB-110613-35
- rab11a (RAB11a, member RAS oncogene family): (malformed) y1Tg + MO1-rab11a ZDB-PUB-140513-58
- igf2b (insulin like growth factor 2b): (increased accumulation blood) AB + MO3-igf2b ZDB-PUB-090921-16
- pank2 (pantothenate kinase 2): (spatial pattern) AB + MO1-pank2 ZDB-PUB-151019-5
- lrp1aa (low density lipoprotein receptor-related protein 1Aa): (morphology) s843Tg + MO1-lrp1aa ZDB-PUB-120718-11
- hsp70l (heat shock cognate 70-kd protein, like): (morphology) y1Tg + MO1-hsp70l ZDB-PUB-121127-12
- gbf1 (golgi brefeldin A resistant guanine nucleotide exchange factor 1): (hemorrhagic) gbf1<tsu3994/tsu3994> ZDB-PUB-161224-23
- mib1 (MIB E3 ubiquitin protein ligase 1): (broken) AB + CRISPR5-mib1 + CRISPR6-mib1 ZDB-PUB-220126-1
- tbx16 (T-box transcription factor 16): (spatial pattern) tbx16<b104/b104> ZDB-PUB-170712-14
- igf2a (insulin like growth factor 2a): (increased accumulation blood) AB + MO1-igf2a ZDB-PUB-090921-16
- vhl (von Hippel-Lindau tumor suppressor): (increased distribution) vhl<hu2117/hu2117>; y1Tg ZDB-PUB-190618-5
